Brucella neotomae: curated Gene Ontology annotations
Source: UniProt-GOA
Evidence codes: ISS sequence or structural similarity

cell outer membrane (cellular component, GO:0009279)
- omp2a (Porin Omp2a): located in, ISS
- omp2b (Porin Omp2b): located in, ISS
